positive regulation of dendrite morphogenesis
Homo sapiens, Harmonizome dataset GO Biological Process Annotations

Any process that activates or increases the frequency, rate or extent of dendrite morphogenesis. (Gene Ontology, GO_0050775)

Link: http://amigo.geneontology.org/amigo/term/GO:0050775
Set type: biological process
Association: gene-biological process associations from curated gene annotations
Measurement: association by literature curation

Genes (24):
- ACTR3 (actin related protein 3)
- ANAPC2 (anaphase promoting complex subunit 2)
- CAMK2B (calcium/calmodulin dependent protein kinase II beta)
- CAPRIN1 (cell cycle associated protein 1)
- CAPRIN2 (caprin family member 2)
- CDKL3 (cyclin dependent kinase like 3)
- CDKL5 (cyclin dependent kinase like 5)
- CUL7 (cullin 7)
- CUX1 (cut like homeobox 1)
- CUX2 (cut like homeobox 2)
- EPHA4 (EPH receptor A4)
- FBXW8 (F-box and WD repeat domain containing 8)
- GPRASP3 (G protein-coupled receptor associated sorting protein family member 3)
- IL1RAPL1 (interleukin 1 receptor accessory protein like 1)
- ILK (integrin linked kinase)
- ITPKA (inositol-trisphosphate 3-kinase A)
- LRP8 (LDL receptor related protein 8)
- NUMBL (NUMB like endocytic adaptor protein)
- OBSL1 (obscurin like cytoskeletal adaptor 1)
- PAK3 (p21 (RAC1) activated kinase 3)
- PTPRD (protein tyrosine phosphatase receptor type D)
- RELN (reelin)
- SMAD1 (SMAD family member 1)
- SS18L1 (SS18L1 subunit of BAF chromatin remodeling complex)
